olfactory neuroblastoma
Rattus norvegicus, Rat Genome Database disease ontology annotations

A malignant olfactory neuroblastoma arising from the olfactory epithelium of the superior nasal cavity and cribriform plate. It is uncommon (3% of nasal tumors) and rarely is associated with the production of excess hormones (e.g., SIADH, Cushing Syndrome). It has a high propensity for multiple local recurrences and bony metastases. (From Holland et al., Cancer Medicine, 3rd ed, p1245; J Laryngol Otol 1998 Jul;112(7):628-33)

Identifier: DOID:369
Synonyms: Aesthesioneuroblastoma; aesthesioneuroblastomas; asthesioneuroblastoma; Esthesioneuroblastoma; Esthesioneuroblastomas; esthesioneuroepithelioma
Parent terms: is a olfactory nerve disease; is a malignant olfactory nerve neoplasm; is a neuroblastoma
Evidence codes: ISO sequence orthology

Genes annotated directly (1):
- Hif1a (hypoxia inducible factor 1 subunit alpha): severity, ISO PMID:18431543
